GO term: regulation of L-glutamine biosynthetic process
Species: Drosophila melanogaster
Database: Gene Ontology annotations
Description: Any process that modulates the rate, frequency or extent of L-glutamine biosynthesis.
Identifier: GO:0062132
Parent terms: is a regulation of small molecule metabolic process; is a regulation of amino acid biosynthetic process
Regulates: regulates L-glutamine biosynthetic process
Aspect: biological process
Evidence codes: IMP mutant phenotype

Genes annotated directly (1):
- Ets97D (Ets at 97D): involved in, IMP PMID:19742324
